GO term: kinase regulator activity
Species: Saccharomyces cerevisiae S288C
Database: Gene Ontology annotations
Description: Modulates the activity of a kinase, an enzyme which catalyzes of the transfer of a phosphate group, usually from ATP, to a substrate molecule.
Identifier: GO:0019207
Parent terms: is a enzyme regulator activity
Child terms with annotated genes: kinase activator activity (27); kinase inhibitor activity (19); protein kinase regulator activity (71)
Aspect: molecular function
Evidence codes: IDA direct assay; IMP mutant phenotype

Genes annotated directly (2):
- MOB1 (Mob1p): enables, IDA (has input DBF2) PMID:11404483
- TSA1 (thioredoxin peroxidase TSA1): enables, IMP (has input CDC19) PMID:27634403

Further genes annotated to more specific terms (72):
- ATG13 (serine/threonine protein kinase regulatory subunit ATG13)
- ATG17 (protein kinase regulatory subunit ATG17)
- BCY1 (cAMP-dependent protein kinase regulatory subunit BCY1)
- BEM1 (phosphatidylinositol-3-phosphate-binding protein BEM1)
- BIT2 (Bit2p)
- BIT61 (Bit61p)
- BUR2 (Bur2p)
- CCL1 (TFIIH complex kinase subunit CCL1)
- CDC6 (AAA family ATPase CDC6)
- CIP1 (Cip1p)
- CKB1 (casein kinase 2 regulatory subunit CKB1)
- CKB2 (casein kinase 2 regulatory subunit CKB2)
- CKS1 (cyclin-dependent protein kinase regulatory subunit CKS1)
- CLB1 (B-type cyclin CLB1)
- CLB2 (B-type cyclin CLB2)
- CLB3 (B-type cyclin CLB3)
- CLB4 (B-type cyclin CLB4)
- CLB5 (B-type cyclin CLB5)
- CLB6 (B-type cyclin CLB6)
- CLG1 (Clg1p)
- CLN1 (cyclin CLN1)
- CLN2 (cyclin CLN2)
- CLN3 (cyclin CLN3)
- CTK2 (Ctk2p)
- CTK3 (Ctk3p)
- DBF4 (protein serine/threonine kinase activating protein DBF4)
- DDC1 (Ddc1p)
- DNA2 (bifunctional ATP-dependent DNA helicase/ssDNA endodeoxyribonuclease DNA2)
- DPB11 (protein kinase activating protein DPB11)
- FAR1 (cyclin-dependent protein serine/threonine kinase inhibiting protein FAR1)
- FRQ1 (frequenin)
- GAL80 (transcription regulator GAL80)
- GCN1 (Gcn1p)
- GCN2 (serine/threonine-protein kinase GCN2)
- GIR2 (Gir2p)
- GPB1 (Gpb1p)
- GPB2 (Gpb2p)
- HYM1 (Hym1p)
- ISC10 (Isc10p)
- LRE1 (Lre1p)
- LST8 (TOR complex subunit LST8)
- MAK11 (Mak11p)
- MMS21 (SUMO ligase MMS21)
- MOB2 (Mob2p)
- PCL1 (Pcl1p)
- PCL10 (Pcl10p)
- PCL2 (cyclin PCL2)
- PCL5 (Pcl5p)
- PCL6 (Pcl6p)
- PCL7 (Pcl7p)
- PCL8 (Pcl8p)
- PCL9 (Pcl9p)
- PHO80 (Pho80p)
- PHO81 (Pho81p)
- RHB1 (putative GTPase RHB1)
- RPP1A (ribosomal protein P1 RPP1A)
- RPP1B (ribosomal protein P1 RPP1B)
- RPP2A (ribosomal protein P2 RPP2A)
- RPP2B (ribosomal protein P2 RPP2B)
- SIC1 (cyclin-dependent protein serine/threonine kinase inhibiting protein SIC1)
- SLI15 (Sli15p)
- SNF4 (AMP-activated serine/threonine-protein kinase regulatory subunit SNF4)
- SPL2 (Spl2p)
- SPO13 (Spo13p)
- SSK1 (mitogen-activated protein kinase kinase kinase SSK1)
- SSN8 (cyclin-dependent protein serine/threonine kinase regulator SSN8)
- SSP2 (Ssp2p)
- STD1 (Std1p)
- STE50 (Ste50p)
- TFB3 (TFIIH/NER complex subunit TFB3)
- YIH1 (Yih1p)
- YPK1 (serine/threonine protein kinase YPK1)
